Signature: Breast_MorenoBueno06_117genes
Species: Homo sapiens
Database: GeneSigDB
Description: Table 2. Genes modified (at least 2-fold) in MDCK-Snail  -Slug  and/or -E47 compared with MDCK-CMV control cells *Genes differentially expressed among Snail  Slug  and E47 with significant association (P < 0 05).
Tissue: Breast
Study organism: Human
Platform: Custom cDNA Array
Source paper: PMID 17018611, Table21

Genes (83):
ACTN1, ACTN4, ACVR1, AK1, ARHGDIA, BHLHE40, BTG3, CALD1, CCN2, CCND1, CDH1, CDH6, CDK14, CDK7, CDKN2C, CITED2, COL15A1, COL1A2, COL5A2, CORO1C, CTNND1, DLG5, DSG2, DSP, DST,
EGR1, EPCAM, EPS8, EXT1, FGFBP1, FZD4, GAB1, GABBR2, GDI2, GNG11, GPC3, HDGF, HSPB8, ID3, ID4, INHBB, ISG15, ITGA3, KRT19, LAMA3, LMO7, LUM, MAFB, MAP3K5, MSN,
MST1R, NCOA6, NET1, NID2, NOTCH2, PROCR, PTHLH, PTPN1, PTPRM, RGS2, S1PR1, SDC4, SERPINB6, SERPINE1, SERPINH1, SFN, SIRPA, SMARCC1, SPP1, SRGN, SRSF4, TCF4, TGIF1, TIMP3, TLE1,
TSPAN13, TWF1, TWIST1, VCL, WIPF1, WNT5A, YES1, ZNF275
